# ZNF268 (zinc finger protein 268)

Organism: Homo sapiens
Source: ChEA3 tissue library, adipose
Content: genes co-expressed with the factor in samples of this tissue

Co-expressed genes (300):
ZNF527, SPATA17, ERCC4, ZNF70, MARVELD3, PGBD4, ZNF284, ZNF66, ZNF578, GDPGP1, MS4A10, SHOX, ZNF100, TRIM72, INTS6, RAD51C, PCDHB1, LLNLF-187D8.1, STRIP2, GPR85, RP4-569D19.5, RIPPLY3, FAM234B, RPS2P45, DNMT3A,
PAK3, GPATCH2, SLITRK5, CD47, CDH7, KIAA1210, RSRC1, SPATA4, SLC15A1, PCNX2, RP11-473P24.2, UBTFL9, RP11-217O12.1, GJD2, RP11-628J14.1, RP11-93O17.2, RP11-38O23.4, ZBTB20, HMGN1P14, PCDHB9, GPR35, ALG14, RPS3AP46, PARD6B, AC091493.1,
RP11-43P5.1, CELF4, DCLRE1C, SYT12, CNKSR2, RP11-334E6.2, ZNF652, BCDIN3D, CTD-2062F14.2, STK31, MYO15A, SLC30A7, ZNF546, ZNF280B, GRM3, CELF5, KCNJ3, TOX4, SLC41A2, ZNF570, RP11-350G24.2, AFMID, CFAP157, RPGRIP1, ZSWIM1,
ZNF333, CCR4, SLX4IP, PPIL6, RAD52, RBM41, RP11-480O10.2, PPIAL4G, FGF18, GBP1P1, MMACHC, ELAVL3, PIAS2, PPM1N, KCNMB1, PIGX, AC000367.1, LRRC4C, CDKL1, LRRC37A, ZNF836, CPEB1, SDC3, CYCSP35, ASB15,
B3GAT2, MIMS1, LANCL3, CDC42SE1, LRRC69, RP5-994D16.11, MOGAT3, BTBD9, SLC60A2P1, KAT7, CACNA1A, HNF1B, RP11-354K4.1, COA6, METTL2A, MIR1915HG, SHISA2, CTD-2369P2.10, ANKS1B, HINFP, TNFRSF13C, KBTBD7, TIMM50, PRRT2, SYT14,
VRK3, SUZ12P1, SYCP3, RNASEH2B, FGF8, MPZL3, MIA2, RIC3, C16orf54, PCSK6, GINS4, EMX2, CNR2, GRIN2A, WDR36, CTSLP2, ADH6, WDR31, CEP41, TIAL1, SKIDA1, SCYL3, SLC26A4, HACE1, CPNE5,
CCNI2, HEPACAM, NMD3, AC073055.2, MYOG, WNT3, PDGFA, PITX1, EFR3B, TRIM59, SLC25A48, ZNF414, NUDT6, RND2, FAM76A, MTHFD2P1, SAMD12, ZNF506, TBC1D7, DPP6, KXD1, KCNMB4, NPFFR1, FAM110B, CD3G,
MARVELD2, SERAC1, MYO3B, SENP2, ANK3, SRCIN1, PDZD7, ZNG1E, OSBPL6, AMER3, EFCAB11, GABBR2, DPF3, CYP1A2, PXMP4, NTNG1, OCLN, RUNX3, RP11-229P13.2, HAUS5, PLEKHA3, ZNF688, TBR1, GPR157, MEMO1,
ZNF286B, NCALD, SFI1, BTBD7P1, MRPS23, SRSF6, ONECUT2, TRIM38, TTC39C, U2AF1L4, CEBPZOS, DCUN1D3, RP11-113I24.1, ARID3A, ZDHHC2, PTGIR, MYO9A, SCUBE1, MAFF, VDAC1P8, RAD54L2, TRIM41, SHROOM1, BMPR1B, CNNM2,
MIR9-1HG, SLC3A1, FAM110D, FBXO21, BROX, NPAS3, RP11-617J18.1, IL5RA, IFT88, KLLN, CHST5, PRRG3, NHLRC2, RBM23, HDAC9, MIXL1, PIGR, SULT1A1, DR1, EYA1, GCNT4, PRKN, PLCE1, ACVR2A, PPARA,
ADRB1, APOBEC3D, WDR43, SAG, TNFSF13B, RAB12, KCNJ15, EGLN3, METTL9, ADNP, EPPK1, ZBTB8B, RP11-503N18.5, KAT8, PCDH17, CDIN1, CD226, EEF1A1P14, CEP97, FBXL17, PAX1, ACVR2B, TMEM144, DNASE1, SLC17A8,
SRGAP2B, ETFBKMT, FANCD2, HSPA1B, ARL4A, STAG2, ICA1L, TTLL5, NAALADL2, MMS22L, PDE11A, MS4A2, ATP1B2, SLC14A1, RGS9, NT5DC3, FANK1, ARHGAP44, LIPH, SLC25A45, COMMD4, KICS2, CACNG2, DDX52, NCAM1
